subcapsular
Homo sapiens, Harmonizome dataset GeneRIF Biological Term Annotations

Set type: biological term
Association: gene-biological term associations from literature-supported statements describing functions of genes
Measurement: association by literature curation

Genes (7):
ADAM9, CRYBB2, CYP19A1, GATA6, NR0B1, NR4A1, NR5A1
